Organism: Homo sapiens
Source: Gene Ontology annotations
Aspect: biological process
Evidence codes: IDA direct assay

Genes annotated directly (1):
- CCDC134 (coiled-coil domain containing 134): involved in, IDA PMID:38670073

GO term: positive regulation of MyD88-dependent toll-like receptor signaling pathway
Any process that activates or increases the frequency, rate, or extent of MyD88-dependent toll-like receptor signaling pathway.
Identifier: GO:0034126
Synonyms: positive regulation of MyD88-dependent TLR signaling pathway; positive regulation of MyD88-dependent toll-like receptor signalling pathway
Parent terms: is a positive regulation of toll-like receptor signaling pathway; is a regulation of MyD88-dependent toll-like receptor signaling pathway
Regulates: positively regulates MyD88-dependent toll-like receptor signaling pathway
